# cellular response to cold

Organism: Homo sapiens
Source: Gene Ontology annotations
Aspect: biological process
Evidence codes: IDA direct assay; IEA electronic annotation; IMP mutant phenotype; ISS sequence or structural similarity; NAS non-traceable author statement

Any process that results in a change in state or activity of a cell (in terms of movement, secretion, enzyme production, gene expression, etc.) as a result of a cold stimulus, a temperature stimulus below the optimal temperature for that organism.

Genes annotated directly (6):
- DNAJC3 (DnaJ heat shock protein family (Hsp40) member C3): involved in, ISS; IEA
- EIF2AK3 (eukaryotic translation initiation factor 2 alpha kinase 3): involved in, IMP PMID:25329545
- EIF2AK4 (eukaryotic translation initiation factor 2 alpha kinase 4): involved in, IMP PMID:25329545
- FOXO1 (forkhead box O1): involved in, ISS PMID:22510882
- NFKBIA (NFKB inhibitor alpha): involved in, NAS PMID:16750872
- SAXO1 (stabilizer of axonemal microtubules 1): involved in, IDA PMID:25673876

Genes annotated directly: involved in, IEA (6):
UCP1, TRPA1, SLC9A1, RNF34, CIDEA, SCN11A

Identifier: GO:0070417
Synonyms: cellular response to cold stress
Parent terms: is a response to cold; is a cellular response to stress
